Organism: Homo sapiens
Source: GenCC gene-disease validity submissions

Shown not to apply (2):
- SRGAP1 (SLIT-ROBO Rho GTPase activating protein 1): no known disease relationship (autosomal dominant, Labcorp Genetics (formerly Invitae)) PMID:23539728
- MINPP1 (multiple inositol-polyphosphate phosphatase 1): no known disease relationship (unknown, Labcorp Genetics (formerly Invitae)) PMID:11297621 PMID:29248581

Disease: thyroid cancer, nonmedullary, 2
Identifier: MONDO:0008566
